Organism: Escherichia coli K-12
Source: Gene Ontology annotations
Aspect: biological process
Evidence codes: IBA biological aspect of ancestor; IEA electronic annotation; IMP mutant phenotype

Genes annotated directly (1):
- tmcA (tRNA(Met) cytidine acetyltransferase): involved in, IMP PMID:18668122; IEA; IBA

Further genes annotated to more specific terms (1):
- tilS (tRNA(Ile)-lysidine synthetase)

GO term: tRNA wobble cytosine modification
The process in which a cytosine at position 34 of a tRNA is post-transcriptionally modified. The wobble nucleoside of the tRNA sequence  (position 34) corresponds to the first position of the anticodon.
Identifier: GO:0002101
Parent terms: is a tRNA wobble base modification
Child terms with annotated genes: tRNA wobble base lysidine biosynthesis (1)
